GO term: inositol hexakisphosphate 5-kinase activity
Species: Drosophila melanogaster
Database: Gene Ontology annotations
Description: Catalysis of the reaction: 1D-myo-inositol hexakisphosphate + ATP = 5-diphospho-1D-myo-inositol 1,2,3,4,6-pentakisphosphate + ADP.
Identifier: GO:0000832
Synonyms: ATP:1D-myo-inositol-hexakisphosphate 5-phosphotransferase activity
Parent terms: is a inositol hexakisphosphate kinase activity
Aspect: molecular function
Evidence codes: ISS sequence or structural similarity

Genes annotated directly (2):
- Ip6k (Inositol hexakisphosphate kinase): enables, ISS
- l(1)G0196 (lethal (1) G0196): enables, ISS
